GO term: negative regulation of icosanoid secretion
Species: Mus musculus
Database: Gene Ontology annotations
Description: Any process that stops, prevents, or reduces the frequency, rate or extent of the controlled release of an icosanoid from a cell.
Identifier: GO:0032304
Synonyms: down regulation of icosanoid secretion; down-regulation of icosanoid secretion; downregulation of icosanoid secretion; negative regulation of eicosanoid secretion
Parent terms: is a regulation of icosanoid secretion; is a negative regulation of secretion; is a negative regulation of fatty acid transport
Regulates: negatively regulates icosanoid secretion
Child terms with annotated genes: negative regulation of prostaglandin secretion (2); negative regulation of arachidonate secretion (2)
Aspect: biological process
Evidence codes: ISO sequence orthology

Genes annotated directly (2):
- Cyp4f15 (cytochrome P450, family 4, subfamily f, polypeptide 15): involved in, ISO
- Agtr2 (angiotensin II receptor, type 2): involved in, ISO

Further genes annotated to more specific terms (3):
Acsl4, Atp5pf, Hrh2
